Organism: Mus musculus
Source: miEAA, miRBase Cluster precursor

microRNAs (9):
- mmu-mir-290a
- mmu-mir-290b
- mmu-mir-291a
- mmu-mir-291b
- mmu-mir-292a
- mmu-mir-292b
- mmu-mir-293
- mmu-mir-294
- mmu-mir-295

microRNA set: chr7 3218626 3220841
